# PD231879

Organism: Homo sapiens
Source: Probes & Drugs

Targets (5):
- ALDH1A1 (aldehyde dehydrogenase 1 family member A1): biochemical pActivity 4.45
- KMT2A (lysine methyltransferase 2A): biochemical pActivity 4.05
- LMNA (lamin A/C): biochemical pActivity 5.95
- KDM4E (lysine demethylase 4E): biochemical pActivity 4.5
- PTPN11 (protein tyrosine phosphatase non-receptor type 11): biochemical pActivity 5.05
